ribonucleoprotein complex biogenesis
Sus scrofa, Gene Ontology annotations

A cellular process that results in the biosynthesis of constituent macromolecules, assembly, and arrangement of constituent parts of a complex containing RNA and proteins. Includes the biosynthesis of the constituent RNA and protein molecules, and those macromolecular modifications that are involved in synthesis or assembly of the ribonucleoprotein complex.

Identifier: GO:0022613
Synonyms: ribonucleoprotein complex biogenesis and assembly; RNA-protein complex biogenesis
Parent terms: is a cellular component biogenesis
Child terms with annotated genes: protein-RNA complex assembly (158); ribosome biogenesis (278); ribosomal large subunit biogenesis (79); ribosomal small subunit biogenesis (98)
Aspect: biological process
Further genes annotated only to more specific terms: 387
Evidence codes: IEA electronic annotation

Genes annotated directly (1):
- NAF1 (nuclear assembly factor 1 ribonucleoprotein): involved in, IEA
